tetralogy of Fallot
Mus musculus, Rat Genome Database disease ontology annotations

A combination of congenital heart defects consisting of four key features including VENTRICULAR SEPTAL DEFECTS; PULMONARY STENOSIS; RIGHT VENTRICULAR HYPERTROPHY; and a dextro-positioned AORTA. In this condition, blood from both ventricles (oxygen-rich and oxygen-poor) is pumped into the body often causing CYANOSIS.

Identifier: DOID:6419
Synonyms: Fallot's tetralogy; Fallot tetralogy; TOF; Ventricular septal defect with pulmonary stenosis or atresia, dextraposition of aorta, and hypertrophy of right ventricle
Parent terms: is a ventricular septal defect; is a pulmonary valve stenosis; is a Right Ventricular Hypertrophy; is a Overriding Aorta
Child terms with annotated genes: Congenital Heart Defects, Multiple Types, 7 (1)
Evidence codes: IAGP association of genotype and phenotype; ISO sequence orthology

Genes annotated directly (53):
- Actn2 (actinin alpha 2): ISO from ClinVar PMID:20022194
- Ankrd11 (ankyrin repeat domain 11): ISO from ClinVar PMID:25741868
- Apob (apolipoprotein B): ISO from ClinVar PMID:1431583
- Camk2a (calcium/calmodulin-dependent protein kinase II alpha): ISO from ClinVar PMID:25741868
- Cfc1 (cryptic, EGF-CFC family member 1): ISO PMID:24479926
- Chd7 (chromodomain helicase DNA binding protein 7): ISO from ClinVar PMID:16169932
- Creld1 (cysteine-rich with EGF-like domains 1): ISO from ClinVar PMID:25741868
- Ctnnb1 (catenin beta 1): ISO from ClinVar PMID:23033978
- Ep300 (E1A binding protein p300): ISO from ClinVar PMID:25741868
- Ephb4 (Eph receptor B4): ISO from ClinVar PMID:19597493
- Flna (filamin, alpha): ISO from ClinVar PMID:28492532
- Flnc (filamin C, gamma): ISO from ClinVar PMID:27908349
- Flt4 (FMS-like tyrosine kinase 4): ISO from CTD PMID:28991257
- Foxc1 (forkhead box C1): ISO from CTD PMID:25093829
- Foxc2 (forkhead box C2): ISO from CTD PMID:25093829
- Foxh1 (forkhead box H1): ISO from CTD PMID:25093829
- Gata4 (GATA binding protein 4): ISO from CTD; ISO from OMIM; ISO from ClinVar PMID:17576681
- Gata5 (GATA binding protein 5): ISO PMID:23289003
- Gata6 (GATA binding protein 6): ISO from CTD; ISO from OMIM; ISO from ClinVar PMID:25741868
- Gdf1 (growth differentiation factor 1): ISO from CTD PMID:17924340
- Gja1 (gap junction protein, alpha 1): ISO PMID:16010294
- Gja5 (gap junction protein, alpha 5): IAGP from MouseDO; ISO PMID:22199024
- Hand2 (heart and neural crest derivatives expressed 2): ISO from CTD PMID:25093829
- Hdac2 (histone deacetylase 2): ISO from ClinVar PMID:11302704
- Hey2 (hairy/enhancer-of-split related with YRPW motif 2): IAGP from MouseDO; ISO from ClinVar PMID:25741868
- Hira (histone cell cycle regulator): ISO from ClinVar PMID:25741868; ISO PMID:27748330
- Irx4 (Iroquois homeobox 4): ISO from ClinVar PMID:25741868
- Itsn1 (intersectin 1 (SH3 domain protein 1A)): ISO from ClinVar PMID:32641753
- Jag1 (jagged 1): ISO from OMIM; ISO from ClinVar PMID:10220506; ISO from CTD PMID:11152664; 1 more
- Kat7 (K(lysine) acetyltransferase 7): ISO from ClinVar PMID:25741868
- Kdm1a (lysine (K)-specific demethylase 1A): ISO from ClinVar PMID:25741868
- Kif1a (kinesin family member 1A): ISO from ClinVar PMID:25741868
- Kmt2d (lysine (K)-specific methyltransferase 2D): ISO from ClinVar PMID:20711175
- Map3k7 (mitogen-activated protein kinase kinase kinase 7): ISO from ClinVar PMID:25741868
- Mthfd1 (methylenetetrahydrofolate dehydrogenase (NADP+ dependent), methenyltetrahydrofolate cyclohydrolase, formyltetrahydrofolate synthase): susceptibility, ISO PMID:18767138
- Mthfr (methylenetetrahydrofolate reductase): susceptibility, ISO PMID:22868813
- Mybpc3 (myosin binding protein C, cardiac): ISO from ClinVar PMID:19150014
- Nipbl (NIPBL cohesin loading factor): ISO from ClinVar PMID:15318302
- Nkx2-5 (NK2 homeobox 5): IAGP from MouseDO; ISO from CTD; ISO from OMIM; 2 more
- Notch1 (notch 1): ISO from ClinVar PMID:19597493
- Nrp1 (neuropilin 1): susceptibility, ISO PMID:29432830
- Ovol2 (ovo like zinc finger 2): ISO from ClinVar PMID:25741868
- Pms2 (PMS1 homolog2, mismatch repair system component): ISO from ClinVar PMID:21376568
- Ptpn11 (protein tyrosine phosphatase, non-receptor type 11): susceptibility, ISO PMID:22503907
- Robo1 (roundabout guidance receptor 1): ISO from ClinVar PMID:25741868
- Sall1 (spalt like transcription factor 1): ISO from ClinVar PMID:25741868
- Slc39a14 (solute carrier family 39 (zinc transporter), member 14): ISO from ClinVar PMID:25741868
- Smarca4 (SWI/SNF related, matrix associated, actin dependent regulator of chromatin, subfamily a, member 4): ISO from ClinVar PMID:25741868
- Tbx1 (T-box 1): ISO from OMIM; ISO from ClinVar PMID:17576681; ISO from CTD PMID:25093829
- Tbx20 (T-box 20): ISO PMID:18275040; ISO PMID:31138201
- Tpm1 (tropomyosin 1, alpha): ISO from ClinVar PMID:28359939
- Zfpm2 (zinc finger protein, multitype 2): IAGP from MouseDO; ISO from CTD; ISO from OMIM; 3 more
- Zmym2 (zinc finger, MYM-type 2): ISO from ClinVar PMID:25741868

Genes annotated directly: IAGP from MouseDO (9):
- Dnah5 (dynein, axonemal, heavy chain 5)
- Bmp10 (bone morphogenetic protein 10)
- Phc1 (polyhomeotic 1)
- Dock1 (dedicator of cytokinesis 1)
- Fgf8 (fibroblast growth factor 8)
- Mks1 (MKS transition zone complex subunit 1)
- Cited2 (Cbp/p300-interacting transactivator, with Glu/Asp-rich carboxy-terminal domain, 2)
- Ntf3 (neurotrophin 3)
- Invs (inversin)

Genes annotated directly: ISO from ClinVar (9):
- mt-Co3 (cytochrome c oxidase III, mitochondrial)
- Bmp7 (bone morphogenetic protein 7)
- Med13l (mediator complex subunit 13-like)
- Taf1 (TATA-box binding protein associated factor 1)
- mt-Co1 (cytochrome c oxidase I, mitochondrial)
- Amotl1 (angiomotin-like 1)
- Kdr (kinase insert domain protein receptor)
- Chd8 (chromodomain helicase DNA binding protein 8)
- mt-Co2 (cytochrome c oxidase II, mitochondrial)
